Organism: Homo sapiens
Source: Gene Ontology annotations (part 2 of 3)
Aspect: cellular component
Evidence codes: HDA high-throughput direct assay; IBA biological aspect of ancestor; IDA direct assay; IEA electronic annotation; IMP mutant phenotype; IPI physical interaction; ISS sequence or structural similarity; NAS non-traceable author statement; TAS traceable author statement

Genes annotated directly: located in, IEA, continued:
LOC124902100, LOC124901220, POLR1F, SNORD3G, Homo sapiens (human) HSALNT0126282, ERVK-16, LOC124906379, ARL4D, KLK6, H1-0, LOC105379039, Homo sapiens (human) HSALNT0294539, MIR1248, SETX, BCAS2, PNMA2, IPO5, Homo sapiens (human) HSALNT0238234, ATXN7, ZMAT3, Homo sapiens (human) Small nucleolar RNA U3 (ENSG00000207119.2), SNHG17, SNHG6, RPL12, POLR1B,
TNP2, Homo sapiens (human) HSALNT0333992, SCARNA17, PSPC1, PCAT18, Homo sapiens (human) HSALNT0380137, LOC124903435, Homo sapiens (human) HSALNT0380131, MIR3651, OXR1, RBM4B, SNHG11, SNHG12, DCAF17, ZNF106, SNORD13J, NF1, TMUB1, LOC124904802, Homo sapiens (human) non-protein coding lnc-GRAP-3:4, MEG8, Homo sapiens (human) HSALNT0333993, RTF1, SNORD3E, SNHG21,
GPATCH2, HSPA9, PLCZ1, Homo sapiens (human) non-protein coding lnc-GRAP-3:3, DGCR8, MIR664B, ALKBH4, CBFA2T3, LOC124901861, C19orf33, Homo sapiens (human) HSALNT0380143, Homo sapiens (human) HSALNT0272497, HUS1B, RPS5, HSPA8, EIF3L, Homo sapiens (human) non-protein coding lnc-SNRPN-8:126, RPS28, DAXX, ERVK-9, LOC124901860, DDX49, LOC124906381, LOC124901858, RPS8,
SNORD10, SNORA59B, LOC124904984, POLR2E, LINC01151, LINC00324, SENP5, PRMT2, ITPR3, POLR2I, FAM9A, SNHG3, LOC124905291, FGF22, Homo sapiens (human) Small nucleolar RNA U3 (ENSG00000275900.1), LOC124906195, SNHG30, KDM2B, DHX15, MRO, NOP10, DROSHA, LOC124901509, POLR1D, PPP1CB,
SNHG14, RPS24, SNHG25, GTPBP10, LOC124901506, PPP1CA, LOC124904151, MIR1843, CHTOP, LOC124906196, TOE1, POLR2L, LOC124901507, KRT18, MIDN, LOC124901505, PANK1, ELOVL2-AS1, POLR2F, ITPR1, LOC124904154, LOC124904669, KDM5A, LOC124905293, SCARNA6,
LRRC34, PWAR4, LOC124900922, RBM14, SIN3A, ZNF501, LINC01905, LOC124904671, NHP2, PDCD2L, HERV-K104, SNORD121B, Homo sapiens (human) novel transcript, antisense to FKBP5, ZNF385A, EME1, SNHG22, LOC124904153, GAR1, PER2, EPB41L4A-AS1, TGS1, SNORD58C, RPS15A, ERVK-25, POLR1H,
TSEN2, SNORD126, LOC124901508, Homo sapiens (human) HSALNT0380139, SNORD11B, LOC124906380, ERVK-19, SNORD4B, NEK2, LIN28A, SNORD3H, SNORD3B-1, UTP23, RPP25, POLR2K, LOC124905290, ZBTB11, SNORA53, SNORD54, CA9, LOC124904381, SNORD19B, SCARNA9L, Homo sapiens (human) LHRI_LNC187.1, SNORD108,
SNHG1, ERVK-8, RPP30, GRAPL-AS1, RAB34, CETN3, MIR31HG, MUS81, Homo sapiens (human) non-protein coding lnc-GRAP-3:1, HUS1, SNHG32, STAU2, Homo sapiens (human) non-protein coding lnc-ECD-2:3, EIF6, LOC124902101, Homo sapiens (human) HSALNT0380150, LOC124904152, DDX10, DNAJB1, LOC124906377, Homo sapiens (human) HSALNT0126284, MEG3, STK35, LOC124902847, Homo sapiens (human) HSALNT0272496,
RNU105C, Homo sapiens (human) novel transcript, RPS4X, PPAN, LOC124904983, POLR1C, RPL7L1, LOC124902596, Homo sapiens (human) non-coding RNA, WDR18, Homo sapiens (human) LHRI_LNC187.4, SNORD3D, C19orf48P, LOC124905065, TSEN34, LOC105370532, Homo sapiens (human) novel transcript, SNORD host, PWARSN, SNHG26, STOX1, MINDY2-DT, ZFAS1, TEX10, Homo sapiens (human) HSALNT0380145, SNHG19,
YPEL2, Homo sapiens (human) LHRI_LNC187.3, SNHG15, YPEL4, LOC729681, RGS2, MAFIP, RASL10A, ERVK-21, CENPW, OLA1, GAS5, LOC124901221, RPS16, SNHG20, ESF1, RCC2, Homo sapiens (human) HSALNT0294538, LOC124906194, C1QBP, SNORA74B, SNORD2, LOC124905292, LOC124903595, TSEN54,
TAF1A, SNORD3C, Homo sapiens (human) small Cajal body-specific RNA 10, SNORD121A, TDP2, ARL6IP4, RPP21, KCNQ1OT1, snoZ196, TSEN15, LOC124906378, AQP4-AS1, DDX51, WT1, MIR6516, Homo sapiens (human) HSALNT0116576, LINC01998, SNORD127, UBA6-DT, SRBD1, SNORD3A, DDX11L8, POLR2H, PPP1R26, Homo sapiens (human) non-protein coding lnc-GOLGA4-4:4,
SNHG29, MIR10395, SNORD104, ZCCHC17, LOC124904666, HAND1, YPEL3, RPS17, G2E3, SPRN, Homo sapiens (human) small Cajal body-specific RNA 2, SNORD3J, LINC02432, SNORD123, SCARNA9, FST, LOC124901859, SNORD49B

Genes annotated directly: is active in, IBA (13):
ADAD1, ADAD2, ADARB2, CDC14A, CDC14C, EIF4A3, GPATCH4, LSM6, NOP9, NPM2, PARP3, PYHIN1, UPF3A

Genes annotated directly: located in, ISS; IEA (6):
N4BP1, NLRP5, PLK4, POLR1E, RASL11A, ZBED6

Genes annotated directly: located in, IDA; IEA (34):
- NOL10 (nucleolar protein 10)
- CPS1 (carbamoyl-phosphate synthase 1)
- SPATS2L (spermatogenesis associated serine rich 2 like)
- TSPYL1 (TSPY like 1)
- PARP10 (poly(ADP-ribose) polymerase family member 10)
- KNOP1 (lysine rich nucleolar protein 1)
- PYM1 (PYM1 exon junction complex associated factor)
- ZNF593 (zinc finger protein 593)
- FEN1 (flap structure-specific endonuclease 1)
- PHLDA1 (pleckstrin homology like domain family A member 1)
- LIN28B (lin-28 RNA binding posttranscriptional regulator B)
- INO80B (INO80 complex subunit B)
- GZF1 (GDNF inducible zinc finger protein 1)
- PELP1 (proline, glutamate and leucine rich protein 1)
- SENP3 (SUMO specific peptidase 3)
- SLX9 (SLX9 ribosome biogenesis factor)
- SSRP1 (structure specific recognition protein 1)
- ZEB2 (zinc finger E-box binding homeobox 2)
- TAF1B (TATA-box binding protein associated factor, RNA polymerase I subunit B)
- REXO4 (RNA exonuclease 4)
- NSD2 (nuclear receptor binding SET domain protein 2)
- NONO (non-POU domain containing octamer binding)
- DNAJC21 (DnaJ heat shock protein family (Hsp40) member C21)
- CHD7 (chromodomain helicase DNA binding protein 7)
- DDX52 (DExD-box helicase 52)
- CDCA8 (cell division cycle associated 8)
- POP1 (POP1 ribonuclease P/MRP subunit)
- BOP1 (BOP1 ribosomal biogenesis factor)
- ILF3 (interleukin enhancer binding factor 3)
- H1-10 (H1.10 linker histone)
- ZEB1 (zinc finger E-box binding homeobox 1)
- PDCD11 (programmed cell death 11)
- KAT6A (lysine acetyltransferase 6A)
- MDN1 (midasin AAA ATPase 1)

Genes annotated directly: is active in, IBA | located in, IDA; IEA (28):
- BRIX1 (biogenesis of ribosomes BRX1)
- BUD23 (BUD23 rRNA methyltransferase and ribosome maturation factor)
- DDX50 (DExD-box helicase 50)
- DHX9 (DExH-box helicase 9)
- FTSJ3 (FtsJ RNA 2'-O-methyltransferase 3)
- GNL2 (G protein nucleolar 2)
- GRWD1 (glutamate rich WD repeat containing 1)
- GTPBP4 (GTP binding protein 4)
- LLPH (LLP homolog, long-term synaptic facilitation factor)
- MAK16 (MAK16 homolog)
- MRTO4 (MRT4 homolog, ribosome maturation factor)
- NIP7 (nucleolar pre-rRNA processing protein NIP7)
- NLE1 (notchless homolog 1)
- NOC3L (NOC3 like DNA replication regulator)
- NOL7 (nucleolar protein 7)
- NOP16 (NOP16 nucleolar protein)
- NSA2 (NSA2 ribosome biogenesis factor)
- PAK1IP1 (PAK1 interacting protein 1)
- RBM28 (RNA binding motif protein 28)
- RBM34 (RNA binding motif protein 34)
- RDM1 (RAD52 motif containing 1)
- RIOX1 (ribosomal oxygenase 1)
- RIOX2 (ribosomal oxygenase 2)
- RPF2 (ribosome production factor 2 homolog)
- RRP12 (ribosomal RNA processing 12 homolog)
- RSL24D1 (ribosomal L24 domain containing 1)
- URB2 (URB2 ribosome biogenesis homolog)
- ZCCHC9 (zinc finger CCHC-type containing 9)

Genes annotated directly: is active in, IBA | located in, IEA (6):
- NPM3 (nucleophosmin/nucleoplasmin 3)
- FRG1 (FSHD region gene 1)
- NOL12 (nucleolar protein 12)
- ABT1 (activator of basal transcription 1)
- TTF1 (transcription termination factor 1)
- NUSAP1 (nucleolar and spindle associated protein 1)

Genes annotated directly: is active in, IBA | located in, IDA (7):
DDX24, DDX55, FAM32A, KATNBL1, KRI1, MNDA, UPF3B

Shown not to apply (35):
- PSIP1 (PC4 and SRSF1 interacting protein 1): located in, IDA PMID:11512661
- SRP54 (signal recognition particle 54): located in, IDA PMID:10618370
- TOP2A : located in, IDA PMID:9049244
- ZNF432 (zinc finger protein 432): located in, IDA PMID:37823600
- TAF5 (TATA-box binding protein associated factor 5): located in, IDA PMID:15637059
- CCNT1 (cyclin T1): located in, IDA PMID:16109376
- EXOSC9 : located in, IDA PMID:22791713
- TOP2B : located in, IDA PMID:9049244
- RBM7 (RNA binding motif protein 7): located in, IDA PMID:21855801
- RELA (RELA proto-oncogene, NF-kB subunit): located in, IDA PMID:21343177
- ZCCHC8 (zinc finger CCHC-type containing 8): located in, IDA PMID:21855801
- TAF15 (TATA-box binding protein associated factor 15): located in, IDA PMID:19124016
- RPS2 (ribosomal protein S2): located in, IDA PMID:16061210; IDA PMID:16263090
- MCM3 (minichromosome maintenance complex component 3): located in, IDA PMID:21383955
- H1-8 (H1.8 linker histone): located in, ISS
- CDK5RAP3 (CDK5 regulatory subunit associated protein 3): located in, IDA PMID:16173922
- AK6 (adenylate kinase 6): located in, IDA PMID:16079131
- POLN (DNA polymerase nu): located in, IDA PMID:12794064
- KAT7 (lysine acetyltransferase 7): located in, IDA PMID:16387653
- MCIDAS (multiciliate differentiation and DNA synthesis associated cell cycle protein): located in, IDA PMID:21543332
- SIRT1 : located in, IDA PMID:16079181
- L3MBTL1 (L3MBTL histone methyl-lysine binding protein 1): located in, IDA PMID:10445843
- MCM2 (minichromosome maintenance complex component 2): located in, IDA PMID:21383955
- HNRNPR (heterogeneous nuclear ribonucleoprotein R): located in, IDA PMID:9421497
- POLR2A (RNA polymerase II subunit A): located in, IDA PMID:16109376
- SERPINB13 (serpin family B member 13): located in, IDA PMID:12809493
- CDC6 (cell division cycle 6): located in, IDA PMID:21383955
- ZFC3H1 (zinc finger C3H1-type containing): located in, IDA PMID:27871484
- SIRT6 (sirtuin 6): located in, IDA PMID:16079181
- SHQ1 (SHQ1, H/ACA ribonucleoprotein assembly factor): located in, IDA PMID:19383767
- HINFP (histone H4 transcription factor): located in, IDA PMID:11553631
- MCM7 (minichromosome maintenance complex component 7): located in, IDA PMID:21383955
- RBM15B (RNA binding motif protein 15B): located in, IDA PMID:16129689
- DIS3 : located in, IDA PMID:20531386
- FBXO25 (F-box protein 25): located in, IDA PMID:16278047

Complexes and other annotated entities (857):
- AQP4 antisense RNA 1: located in, IEA
- ARHGAP11B divergent transcript: located in, IEA
- ATOH7: located in, IEA
- B-WICH chromatin remodelling complex: located in, NAS PMID:23555303
- Box C/D snoRNA-guided RNP methyltransferase complex, FBL variant: located in, IPI PMID:39570315
- Box C/D snoRNA-Guided RNP methyltransferase complex, FBLL1 variant: located in, IPI PMID:39570315
- Caspase-2 PIDDosome: located in, NAS PMID:28432080
- Caspase-6 complex: located in, IDA PMID:11753564
- eNoSc complex: located in, IDA PMID:18485871
- EPB41L4A antisense RNA 1: located in, IEA
- growth arrest specific 5: located in, IEA
- H/ACA-sno-lncRNA: located in, IEA
- HBI-80 small nucleolar RNA: located in, IEA
- HSALNT0001838: located in, IEA
- HSALNT0002417: located in, IEA
- HSALNT0002615: located in, IEA
- HSALNT0003335: located in, IEA
- HSALNT0003888: located in, IEA
- HSALNT0003889: located in, IEA
- HSALNT0003890: located in, IEA
- HSALNT0003891: located in, IEA
- HSALNT0003892: located in, IEA
- HSALNT0003893: located in, IEA
- HSALNT0003894: located in, IEA
- HSALNT0003895: located in, IEA
- HSALNT0003897: located in, IEA
- HSALNT0003898: located in, IEA
- HSALNT0003899: located in, IEA
- HSALNT0003900: located in, IEA
- HSALNT0003901: located in, IEA
- HSALNT0003903: located in, IEA
- HSALNT0003905: located in, IEA
- HSALNT0003906: located in, IEA
- HSALNT0003907: located in, IEA
- HSALNT0003908: located in, IEA
- HSALNT0003941: located in, IEA
- HSALNT0005082: located in, IEA
- HSALNT0006122: located in, IEA
- HSALNT0006123: located in, IEA
- HSALNT0006611: located in, IEA
- HSALNT0009692: located in, IEA
- HSALNT0009693: located in, IEA
- HSALNT0009695: located in, IEA
- HSALNT0010361: located in, IEA
- HSALNT0010460: located in, IEA
- HSALNT0010461: located in, IEA
- HSALNT0010645: located in, IEA
- HSALNT0010847: located in, IEA
- HSALNT0012178: located in, IEA
- HSALNT0012369: located in, IEA
- HSALNT0013208: located in, IEA
- HSALNT0013209: located in, IEA
- HSALNT0013210: located in, IEA
- HSALNT0013211: located in, IEA
- HSALNT0013406: located in, IEA
- HSALNT0013551: located in, IEA
- HSALNT0013552: located in, IEA
- HSALNT0015346: located in, IEA
- HSALNT0016755: located in, IEA
- HSALNT0017608: located in, IEA
- HSALNT0017640: located in, IEA
- HSALNT0017696: located in, IEA
- HSALNT0017697: located in, IEA
- HSALNT0017719: located in, IEA
- HSALNT0017749: located in, IEA
- HSALNT0021350: located in, IEA
- HSALNT0022202: located in, IEA
- HSALNT0026145: located in, IEA
- HSALNT0026146: located in, IEA
- HSALNT0027046: located in, IEA
- HSALNT0027233: located in, IEA
- HSALNT0027959: located in, IEA
- HSALNT0029488: located in, IEA
- HSALNT0030925: located in, IEA
- HSALNT0031623: located in, IEA
- HSALNT0031800: located in, IEA
- HSALNT0031918: located in, IEA
- HSALNT0031950: located in, IEA
- HSALNT0031951: located in, IEA
- HSALNT0031952: located in, IEA
- HSALNT0032455: located in, IEA
- HSALNT0032786: located in, IEA
- HSALNT0032822: located in, IEA
- HSALNT0033431: located in, IEA
- HSALNT0033436: located in, IEA
- HSALNT0034369: located in, IEA
- HSALNT0035165: located in, IEA
- HSALNT0035386: located in, IEA
- HSALNT0041884: located in, IEA
- HSALNT0042849: located in, IEA
- HSALNT0043100: located in, IEA
- HSALNT0044149: located in, IEA
- HSALNT0044396: located in, IEA
- HSALNT0044397: located in, IEA
- HSALNT0045520: located in, IEA
- HSALNT0046843: located in, IEA
- HSALNT0048197: located in, IEA
- HSALNT0052487: located in, IEA
- HSALNT0052488: located in, IEA
- HSALNT0052489: located in, IEA
- HSALNT0052492: located in, IEA
- HSALNT0052496: located in, IEA
- HSALNT0053212: located in, IEA
- HSALNT0056200: located in, IEA
- HSALNT0056934: located in, IEA
- HSALNT0059635: located in, IEA
- HSALNT0059863: located in, IEA
- HSALNT0060327: located in, IEA
- HSALNT0062096: located in, IEA
- HSALNT0062097: located in, IEA
- HSALNT0062098: located in, IEA
- HSALNT0062099: located in, IEA
- HSALNT0062101: located in, IEA
- HSALNT0064811: located in, IEA
- HSALNT0065954: located in, IEA
- HSALNT0067521: located in, IEA
- HSALNT0067522: located in, IEA
- HSALNT0067523: located in, IEA
- HSALNT0067524: located in, IEA
- HSALNT0067525: located in, IEA
- HSALNT0067527: located in, IEA
- HSALNT0067528: located in, IEA
- HSALNT0067529: located in, IEA
- HSALNT0067907: located in, IEA
- HSALNT0076904: located in, IEA
- HSALNT0077692: located in, IEA
- HSALNT0078632: located in, IEA
- HSALNT0080550: located in, IEA
- HSALNT0081698: located in, IEA
- HSALNT0081708: located in, IEA
- HSALNT0082131: located in, IEA
- HSALNT0090128: located in, IEA
- HSALNT0090231: located in, IEA
- HSALNT0092845: located in, IEA
- HSALNT0096132: located in, IEA
- HSALNT0097386: located in, IEA
- HSALNT0101292: located in, IEA
- HSALNT0101293: located in, IEA
- HSALNT0101305: located in, IEA
- HSALNT0102640: located in, IEA
- HSALNT0104608: located in, IEA
- HSALNT0104609: located in, IEA
- HSALNT0106259: located in, IEA
- HSALNT0108667: located in, IEA
- HSALNT0111475: located in, IEA
- HSALNT0111605: located in, IEA
- HSALNT0111985: located in, IEA
- HSALNT0113043: located in, IEA
- HSALNT0113768: located in, IEA
- HSALNT0118906: located in, IEA
- HSALNT0119945: located in, IEA
- HSALNT0120013: located in, IEA
- HSALNT0122115: located in, IEA
- HSALNT0122116: located in, IEA
- HSALNT0123203: located in, IEA
- HSALNT0124523: located in, IEA
- HSALNT0124524: located in, IEA
- HSALNT0124636: located in, IEA
- HSALNT0127344: located in, IEA
- HSALNT0128857: located in, IEA
- HSALNT0129002: located in, IEA
- HSALNT0129665: located in, IEA
- HSALNT0130344: located in, IEA
- HSALNT0130345: located in, IEA
- HSALNT0130346: located in, IEA
- HSALNT0130347: located in, IEA
- HSALNT0130348: located in, IEA
- HSALNT0130349: located in, IEA
- HSALNT0130350: located in, IEA
- HSALNT0130351: located in, IEA
- HSALNT0130352: located in, IEA
- HSALNT0130353: located in, IEA
- HSALNT0130354: located in, IEA
- HSALNT0130355: located in, IEA
- HSALNT0130356: located in, IEA
- HSALNT0130357: located in, IEA
- HSALNT0130358: located in, IEA
- HSALNT0132883: located in, IEA
- HSALNT0134014: located in, IEA
- HSALNT0135176: located in, IEA
- HSALNT0136073: located in, IEA
- HSALNT0136977: located in, IEA
- HSALNT0137128: located in, IEA
- HSALNT0138549: located in, IEA
- HSALNT0139324: located in, IEA
- HSALNT0139702: located in, IEA
- HSALNT0140837: located in, IEA
- HSALNT0142874: located in, IEA
- HSALNT0142875: located in, IEA
- HSALNT0142882: located in, IEA
- HSALNT0142883: located in, IEA
- HSALNT0142903: located in, IEA
- HSALNT0142904: located in, IEA
- HSALNT0142905: located in, IEA
- HSALNT0142906: located in, IEA
- HSALNT0142908: located in, IEA
- HSALNT0142909: located in, IEA
- HSALNT0142910: located in, IEA
- HSALNT0142914: located in, IEA
- HSALNT0142915: located in, IEA
- HSALNT0142916: located in, IEA
- HSALNT0142917: located in, IEA
- HSALNT0150489: located in, IEA
- HSALNT0150926: located in, IEA
- HSALNT0155538: located in, IEA
- HSALNT0158145: located in, IEA
- HSALNT0159824: located in, IEA
- HSALNT0159825: located in, IEA
- HSALNT0159996: located in, IEA
- HSALNT0160253: located in, IEA
- HSALNT0160376: located in, IEA
- HSALNT0161849: located in, IEA
- HSALNT0162947: located in, IEA
- HSALNT0163873: located in, IEA
- HSALNT0163877: located in, IEA
- HSALNT0165945: located in, IEA
- HSALNT0166968: located in, IEA
- HSALNT0167029: located in, IEA
- HSALNT0167031: located in, IEA
- HSALNT0168376: located in, IEA
- HSALNT0171782: located in, IEA
- HSALNT0171988: located in, IEA
- HSALNT0172592: located in, IEA
- HSALNT0176338: located in, IEA
- HSALNT0176356: located in, IEA
- HSALNT0177147: located in, IEA
- HSALNT0180348: located in, IEA
- HSALNT0180856: located in, IEA
- HSALNT0181545: located in, IEA
- HSALNT0181547: located in, IEA
- HSALNT0181606: located in, IEA
- HSALNT0181629: located in, IEA
- HSALNT0181630: located in, IEA
- HSALNT0181631: located in, IEA
- HSALNT0181641: located in, IEA
- HSALNT0181644: located in, IEA
- HSALNT0181645: located in, IEA
- HSALNT0181646: located in, IEA
- HSALNT0183720: located in, IEA
- HSALNT0185282: located in, IEA
- HSALNT0188391: located in, IEA
- HSALNT0189912: located in, IEA
- HSALNT0190024: located in, IEA
- HSALNT0190529: located in, IEA
- HSALNT0193178: located in, IEA
- HSALNT0193884: located in, IEA
- HSALNT0194008: located in, IEA
- HSALNT0195321: located in, IEA
- HSALNT0198206: located in, IEA
- HSALNT0198219: located in, IEA
- HSALNT0199628: located in, IEA
- HSALNT0201271: located in, IEA
- HSALNT0202540: located in, IEA
- HSALNT0205120: located in, IEA
- HSALNT0206553: located in, IEA
- HSALNT0212115: located in, IEA
- HSALNT0215990: located in, IEA
- HSALNT0216003: located in, IEA
- HSALNT0216033: located in, IEA
- HSALNT0216034: located in, IEA
- HSALNT0217077: located in, IEA
- HSALNT0217560: located in, IEA
- HSALNT0217605: located in, IEA
- HSALNT0217611: located in, IEA
- HSALNT0219053: located in, IEA
- HSALNT0219810: located in, IEA
- HSALNT0219811: located in, IEA
- HSALNT0219812: located in, IEA
- HSALNT0220848: located in, IEA
- HSALNT0221579: located in, IEA
- HSALNT0222018: located in, IEA
- HSALNT0222019: located in, IEA
- HSALNT0222020: located in, IEA
- HSALNT0222021: located in, IEA
- HSALNT0222744: located in, IEA
- HSALNT0222745: located in, IEA
- HSALNT0222746: located in, IEA
- HSALNT0222827: located in, IEA
- HSALNT0223856: located in, IEA
- HSALNT0223857: located in, IEA
- HSALNT0224559: located in, IEA
- HSALNT0224714: located in, IEA
- HSALNT0227705: located in, IEA
- HSALNT0227839: located in, IEA
- HSALNT0229442: located in, IEA
- HSALNT0231249: located in, IEA
- HSALNT0231932: located in, IEA
- HSALNT0232813: located in, IEA
- HSALNT0236824: located in, IEA
- HSALNT0237857: located in, IEA
- HSALNT0238232: located in, IEA
- HSALNT0238901: located in, IEA
- HSALNT0239029: located in, IEA
- HSALNT0239721: located in, IEA
- HSALNT0240899: located in, IEA
- HSALNT0241158: located in, IEA
- HSALNT0241165: located in, IEA
- HSALNT0243781: located in, IEA
- HSALNT0243782: located in, IEA
- HSALNT0249171: located in, IEA
- HSALNT0249186: located in, IEA
- HSALNT0251308: located in, IEA
- HSALNT0251598: located in, IEA
- HSALNT0251601: located in, IEA
- HSALNT0259671: located in, IEA
- HSALNT0259841: located in, IEA
- HSALNT0259842: located in, IEA
- HSALNT0266698: located in, IEA
- HSALNT0266971: located in, IEA
- HSALNT0266980: located in, IEA
- HSALNT0267489: located in, IEA
- HSALNT0273287: located in, IEA
- HSALNT0273288: located in, IEA
- HSALNT0273289: located in, IEA
- HSALNT0277061: located in, IEA
- HSALNT0277062: located in, IEA
- HSALNT0277063: located in, IEA
- HSALNT0277591: located in, IEA
- HSALNT0277592: located in, IEA
- HSALNT0280471: located in, IEA
- HSALNT0282323: located in, IEA
- HSALNT0282408: located in, IEA
- HSALNT0283602: located in, IEA
- HSALNT0284024: located in, IEA
- HSALNT0285458: located in, IEA
- HSALNT0286029: located in, IEA
- HSALNT0286089: located in, IEA
- HSALNT0286983: located in, IEA
- HSALNT0290328: located in, IEA
- HSALNT0291023: located in, IEA
- HSALNT0291025: located in, IEA
- HSALNT0291031: located in, IEA
- HSALNT0291035: located in, IEA
- HSALNT0291037: located in, IEA
- HSALNT0291038: located in, IEA
- HSALNT0291039: located in, IEA
- HSALNT0291044: located in, IEA
- HSALNT0291046: located in, IEA
- HSALNT0291049: located in, IEA
- HSALNT0291052: located in, IEA
- HSALNT0291403: located in, IEA
- HSALNT0291404: located in, IEA
- HSALNT0291405: located in, IEA
- HSALNT0293457: located in, IEA
- HSALNT0294284: located in, IEA
- HSALNT0294285: located in, IEA
- HSALNT0294848: located in, IEA
- HSALNT0295696: located in, IEA
- HSALNT0296616: located in, IEA
- HSALNT0298971: located in, IEA
- HSALNT0298973: located in, IEA
- HSALNT0298974: located in, IEA
- HSALNT0298975: located in, IEA
- HSALNT0299237: located in, IEA
- HSALNT0299238: located in, IEA
- HSALNT0303330: located in, IEA
- HSALNT0304347: located in, IEA
- HSALNT0306721: located in, IEA
- HSALNT0310937: located in, IEA
- HSALNT0310939: located in, IEA
- HSALNT0310940: located in, IEA
- HSALNT0315266: located in, IEA
- HSALNT0316739: located in, IEA
- HSALNT0317643: located in, IEA
- HSALNT0317644: located in, IEA
- HSALNT0319581: located in, IEA
- HSALNT0320448: located in, IEA
- HSALNT0321648: located in, IEA
- HSALNT0321649: located in, IEA
- HSALNT0325127: located in, IEA
- HSALNT0330211: located in, IEA
- HSALNT0330212: located in, IEA
- HSALNT0332495: located in, IEA
- HSALNT0332503: located in, IEA
- HSALNT0335303: located in, IEA
- HSALNT0335413: located in, IEA
- HSALNT0335432: located in, IEA
- HSALNT0335436: located in, IEA
- HSALNT0335457: located in, IEA
- HSALNT0335476: located in, IEA
- HSALNT0336307: located in, IEA
- HSALNT0340618: located in, IEA
- HSALNT0340632: located in, IEA
- HSALNT0343324: located in, IEA
- HSALNT0343325: located in, IEA
- HSALNT0343326: located in, IEA
- HSALNT0343327: located in, IEA
- HSALNT0343328: located in, IEA
- HSALNT0343329: located in, IEA
- HSALNT0343330: located in, IEA
- HSALNT0343331: located in, IEA
- HSALNT0343332: located in, IEA
- HSALNT0343333: located in, IEA
- HSALNT0343334: located in, IEA
- HSALNT0343975: located in, IEA
- HSALNT0343976: located in, IEA
- HSALNT0343977: located in, IEA
- HSALNT0343978: located in, IEA
- HSALNT0343979: located in, IEA
- HSALNT0343980: located in, IEA
- HSALNT0343981: located in, IEA
- HSALNT0343982: located in, IEA
- HSALNT0348604: located in, IEA

GO term: nucleolus
A small, dense body one or more of which are present in the nucleus of eukaryotic cells. It is rich in RNA and protein, is not bounded by a limiting membrane, and is not seen during mitosis. Its prime function is the transcription of the nucleolar DNA into 45S ribosomal-precursor RNA, the processing of this RNA into 5.8S, 18S, and 28S components of ribosomal RNA, and the association of these components with 5S RNA and proteins synthesized outside the nucleolus. This association results in the formation of ribonucleoprotein precursors; these pass into the cytoplasm and mature into the 40S and 60S subunits of the ribosome.
Identifier: GO:0005730
Parent terms: is a intracellular membraneless organelle; part of nuclear lumen
Child terms with annotated genes: RNA polymerase I transcription regulator complex (6); fibrillar center (108); dense fibrillar component (2); granular component (6); nucleolar ribonuclease P complex (10); RNA polymerase I complex (13); nucleolar chromatin (1); box H/ACA snoRNP complex (4); small-subunit processome (74); Pwp2p-containing subcomplex of 90S preribosome (6); t-UTP complex (6); UTP-C complex (3); Mpp10 complex (3); eNoSc complex (3); PeBoW complex (3); nucleolar exosome (RNase complex) (10); B-WICH complex (8)
